Compounds and their targets, Probes & Drugs
Organism: Homo sapiens

DCG IV: GRM3 (biochemical pActivity 6.7); GRM2 (biochemical pActivity 7.22); GRIA3 (biochemical pActivity 7.21)
MNI 137: GRM3 (biochemical pActivity 7.35); GRM2 (biochemical pActivity 7.4; cellular pActivity 8.08); GRM5 (biochemical pActivity 7.35)
ML337 Analog: GRM3 (cellular pActivity 5.12)
ML337 Analog: GRM3 (cellular pActivity 5.42)
VU6010572: GRM3 (cellular pActivity 6.25)
LY404039: GRM3 (cellular pActivity 7.18); GRM8 (cellular pActivity 4.32); GRM2 (agonist; cellular pActivity 7.23; drug target)
PMID25435285-Compound-16: GRM3 (cellular pActivity 8.1); GRM2 (cellular pActivity 8.02)
FP0429: GRM4 (agonist; biochemical pActivity 7.35; cellular pActivity 4.32); GRM8 (cellular pActivity 4.25)
VU0361737: GRM4 (allosteric modulator, modulator; biochemical pActivity 6.6; cellular pActivity 7.46); HDAC6 (biochemical pActivity 6.39)
VU0092145: GRM4 (allosteric modulator; biochemical pActivity 5.6; cellular pActivity 5.52)
VU 0364770: GRM4 (allosteric modulator; biochemical pActivity 6.0; cellular pActivity 5.96); HDAC6 (biochemical pActivity 6.48)
VU0155041: GRM4 (allosteric modulator; biochemical pActivity 6.1; cellular pActivity 6.12)
Lu AF21934: GRM4 (allosteric modulator; biochemical pActivity 6.3)
VU0359516: GRM4 (allosteric modulator; biochemical pActivity 6.4)
VU0400195: GRM4 (allosteric modulator; biochemical pActivity 6.5)
PMID22465637C1: GRM4 (allosteric modulator; biochemical pActivity 6.7)
PXT002331: GRM4 (allosteric modulator; biochemical pActivity 7.12)
CPPG: GRM4 (antagonist; biochemical pActivity 4.6); GRM8 (antagonist; biochemical pActivity 6.3)
PCCG-4: GRM4 (biochemical pActivity 4.3); GRM2 (antagonist; biochemical pActivity 5.1; cellular pActivity 5.1)
PD070930: GRM4 (biochemical pActivity 5.62; cellular pActivity 5.51)
ML182 Analog: GRM4 (biochemical pActivity 6.27; cellular pActivity 6.11)
PD241354: GRM4 (biochemical pActivity 6.47; cellular pActivity 7.4)
ML182 Analog: GRM4 (biochemical pActivity 6.4; cellular pActivity 6.8)
PD128356: GRM4 (biochemical pActivity 7.21)
VU 0364439: GRM4 (biochemical pActivity 7.7; cellular pActivity 7.7)
PD218262: GRM4 (cellular pActivity 5.31)
PD217212: GRM4 (cellular pActivity 5.39)
PD217071: GRM4 (cellular pActivity 5.75)
N-(3,4-Dichlorophenyl)picolinamide: GRM4 (cellular pActivity 5.85)
N-(3-Chloro-4-methoxyphenyl)picolinamide: GRM4 (cellular pActivity 5.96)
ML182 Analog: GRM4 (cellular pActivity 6.29)
PD216826: GRM4 (cellular pActivity 6.43)
PD241349: GRM4 (cellular pActivity 6.8)
ML292 Analog: GRM4 (cellular pActivity 7.0)
N-(3-Methoxyphenyl)picolinamide: GRM4 (cellular pActivity 7.86)
N-(3-Cyanophenyl)-2-picolinamide: GRM4 (cellular pActivity 7.98)
PD241415: GRM4 (cellular pActivity 8.13)
PD241197: GRM4 (cellular pActivity 8.14)
PD241610: GRM4 (cellular pActivity 8.18)
PD241371: GRM4 (cellular pActivity 8.28)
